Set: VPS34
Species: Saccharomyces cerevisiae
Database: YeastEnrichr library PPI Hubs BioGRID 2018
Set type: interaction partners of the named gene

Genes (74):
- AKR1 (palmitoyltransferase AKR1)
- ATG11 (autophagy protein ATG11)
- ATG14 (Atg14p)
- ATG38 (Atg38p)
- ATG9 (autophagy protein ATG9)
- BET1 (Bet1p)
- BOS1 (Bos1p)
- CDC48 (AAA family ATPase CDC48)
- CHC1 (clathrin heavy chain)
- COY1 (CCAAT displacement transcription factor COY1)
- DID2 (Did2p)
- DID4 (ESCRT-III subunit protein DID4)
- EMP24 (Emp24p)
- EMP47 (Emp47p)
- ERP1 (Erp1p)
- ERV25 (Erv25p)
- ERV41 (Erv41p)
- FKS1 (1,3-beta-D-glucan synthase)
- FTH1 (Fth1p)
- GOS1 (Gos1p)
- GPA1 (guanine nucleotide-binding protein subunit alpha)
- ISW1 (chromatin-remodeling ATPase ISW1)
- NEO1 (aminophospholipid-translocating P4-type ATPase NEO1)
- NYV1 (Nyv1p)
- PCS60 (Pcs60p)
- PEP1 (type I sorting receptor)
- PEP12 (SNAP receptor PEP12)
- PEP3 (tethering complex subunit PEP3)
- PEP5 (tethering complex subunit PEP5)
- PIL1 (lipid-binding protein PIL1)
- PMR1 (Ca(2+)/Mn(2+)-transporting P-type ATPase PMR1)
- PRM8 (pheromone-regulated DUP240 family protein PRM8)
- PTC3 (type 2C protein phosphatase PTC3)
- RCR2 (Rcr2p)
- SAR1 (Arf family GTPase SAR1)
- SDS24 (Sds24p)
- SEC17 (alpha-soluble NSF attachment protein SEC17)
- SEC18 (AAA family ATPase SEC18)
- SEC21 (coatomer subunit gamma)
- SEC22 (SNAP receptor SEC22)
- SEC23 (GTPase-activating protein SEC23)
- SEC4 (Rab family GTPase SEC4)
- SED5 (t-SNARE syntaxin)
- SFT1 (Sft1p)
- SFT2 (Sft2p)
- SLY1 (syntaxin-binding protein)
- SNF7 (ESCRT-III subunit protein SNF7)
- SSB2 (Hsp70 family ATPase SSB2)
- SSO1 (syntaxin)
- SSP120 (nucleobindin SSP120)
- STV1 (H(+)-transporting V0 sector ATPase subunit a)
- SVP26 (Svp26p)
- TLG1 (Tlg1p)
- TVP38 (Tvp38p)
- VAM3 (SNAP receptor VAM3)
- VPS1 (dynamin-like GTPase VPS1)
- VPS15 (ubiquitin-binding serine/threonine protein kinase VPS15)
- VPS21 (Rab family GTPase VPS21)
- VPS24 (ESCRT-III subunit protein VPS24)
- VPS30 (beclin 1)
- VPS34 (phosphatidylinositol 3-kinase VPS34)
- VPS38 (Vps38p)
- VTI1 (v-SNARE protein VTI1)
- YCK1 (serine/threonine protein kinase YCK1)
- YCK3 (casein kinase YCK3)
- YIF1 (protein transporter YIF1)
- YIP1 (transporter YIP1)
- YIP3 (Yip3p)
- YOP1 (Yop1p)
- YPT1 (Rab family GTPase YPT1)
- YPT31 (Rab family GTPase YPT31)
- YPT32 (Rab family GTPase YPT32)
- YPT52 (Rab family GTPase YPT52)
- YPT7 (Rab family GTPase YPT7)
